Organism: Homo sapiens
Source: MSigDB 2026.2.Hs, GO biological process

Members (18):
CHGA, EDN2, RYR2, CAMK2D, GLRX3, GRK2, PLN, ATP2B4, ATP1A2, SLC8A1, MYL4, MYH6, MYL2, MYL3, SLC9A1, MYH7, CSRP3, NOS1

Gene set: GOBP_REGULATION_OF_THE_FORCE_OF_HEART_CONTRACTION
regulation of the force of heart contraction
Exact source: GO:0002026
